shift
Homo sapiens, Harmonizome dataset GeneRIF Biological Term Annotations

Set type: biological term
Association: gene-biological term associations from literature-supported statements describing functions of genes
Measurement: association by literature curation

Genes (289):
ABCC8, ABO, ACADSB, ACO1, ACTN3, ACVR1, ACVRL1, ADAM12, ADRB2, AGL, AKR1B1, ANXA1, APOE, APP, ARNT, ARX, ASIC1, ATF2, ATF3, ATP5F1A, ATP5IF1, AZGP1, BAX, BCCIP, BMPR1B,
BOLA1, BRCA1, BRCA2, BTG2, CABP1, CACNA1A, CALM1, CAPRIN2, CASP3, CASP8, CASR, CAST, CAV1, CAV3, CCN2, CCN6, CCNB1, CCR7, CD24, CD274, CD34, CD40LG, CDK1, CDK5, CDK9,
CDKN2A, CEACAM1, CHEK2, CHMP1A, CLOCK, CLU, COMT, COQ2, CPT2, CSF1, CSK, CSRP3, CTCFL, CTSL, CTSS, CYP17A1, CYP2C19, CYP3A4, DCN, DNM1, DPP4, DPT, DRD3, EDNRB, EFNB2,
EGFR, EIF4A1, EIF4G1, ERG, ESR1, ESR2, ESRRB, F13A1, F3, F5, FBLN5, FGFR2, FH, FN1, FOXL2, FOXO1, FOXO3, FXYD2, FYN, GATA1, GBE1, GCK, GFAP, GHRHR, GJB1,
GNAS, GNE, GP1BA, GSTM1, GSTP1, GSTT1, HCN2, HCN4, HEY1, HIF1A, HLA-A, HLA-DRB1, HMOX1, HNF1A, HNF4A, HNRNPAB, HNRNPK, HPS6, HRAS, HRH1, HRH4, HSD17B1, HTR3B, IGF1, IGF2,
IGFBP2, IGFBP3, IL12B, IL1A, IL2RA, IL3, IL4R, IL6, IL9, INPPL1, ITGA5, ITGB1, ITPA, JAK2, KCNH2, KCNIP2, KCNJ13, KCNJ8, KCNMA1, KCNQ1, KCNQ2, KDR, KLK15, KLK2, KLK3,
KRIT1, LDLR, LEP, LGALS13, LONP1, MAD2L1, MAOA, MAPK1, MAPT, MDM2, MECP2, MED25, MEN1, MFN2, MIR155, MIR181A1, MIR181A2, MIR93, MLKL, MMP13, MMP9, MSH3, MTOR, MX1, MYBPC3,
NF1, NFATC4, NFKB1, NIPBL, NLRP3, NOS1, NOS3, NPM1, NR1I2, NR3C2, NRGN, OAZ1, OCRL, OPRK1, PAEP, PAPPA, PAX5, PCDH11X, PCDH11Y, PCK1, PEA15, PER3, PIK3CA, PIK3CG, PLA2G4A,
PLP1, PNLIP, PPIA, PPP3CB, PPP3R1, PRKAB1, PRNP, PRTN3, PSEN1, PTBP1, PTEN, PTHLH, PTPRC, RBM39, RBP2, REG4, RETN, RHO, ROR1, ROR2, RPL37, RPS6KA5, RYR2, S100A13, S100A7,
SBDS, SCN9A, SENP3, SERPINA7, SHOX, SLC12A1, SLC12A2, SLC15A1, SLC25A27, SLC35C1, SLC4A4, SLC6A4, SMAD1, SMAD2, SMAD3, SMN1, SOST, SOX11, SOX2, SP1, SP3, SRPK1, STAM2, STAT6, STIM2,
SYK, TARDBP, TF, TFPI, TG, TGFB1, TGFBR1, TGFBR2, TGFBR3, TGM2, TK2, TKTL1, TLR2, TLR4, TLR7, TLR8, TNF, TNNI3, TNS2, TP53, TP63, TPM1, TRIB1, TRPC1, TRPC6,
TUB, TXNDC16, TYMS, VASP, VEGFA, VSNL1, WAS, WIF1, WNT5A, XDH, YWHAE, YWHAG, ZEB1, ZNF219
